microRNA set: OR1A1
Species: Homo sapiens
Database: miEAA, miRTarBase mature

microRNAs (2):
hsa-miR-148b-3p, hsa-miR-7-5p
